HIF3A (hypoxia inducible factor 3 subunit alpha)
Homo sapiens, ChEA3 tissue library, cervix

Content: genes co-expressed with the factor in samples of this tissue

Co-expressed genes (300):
RBFOX3 CRPPA NANOG TRMT9B SLC29A4 SHOX NEK5 ZNF688 C16orf54 SCRG1 DPPA4 MORN3 VRK3 COMP PTGIR RHD RP11-354K4.1 ZNF414 BTBD9 FBXO48 EFCAB11 ATP8A2 RP11-451G4.2 RP11-503N18.5 DAW1
RSRC1 CABYR PDE11A RP11-217O12.1 CACNA1D RP11-154D6.2 AP1M1 CSF2RA PARD6B HEPACAM RP11-38O23.4 CRB1 TLCD2 CELF4 ZBTB3 KLLN RHOXF2B IL12RB1 ANKS4B AICDA RP5-994D16.11 DPP6 RSPH10B2 ZNF570 GPLD1
KCNMB1 LRRC74B KIN PCDH9 BTBD7P1 ZNF333 MMACHC RSKR ZNF280B CACNA1A SYT14 SPATA17 ZNF268 SLC3A1 CCR4 ANKS1B CTD-2245F17.3 PPARA ZNF483 CTSW RAB12 RP11-93O17.2 GFAP CNDP1 ITPRIPL1
HS3ST3B1 RP4-569D19.5 AC004386.4 PEAK3 FKBP9P1 STAG2 OR51E2 SAMD3 LIN52 MOGAT3 ARID3A RP11-339B9.1 TRIM72 MIR9-1HG MAS1 NIFKP4 AC010287.1 ELAPOR1 MS4A10 ABC7-42418200C9.1 CNKSR2 ICA1L NEUROD1 RP11-44M6.3 SLC15A1
ZNG1C ZNF844 KLHL33 CEBPZOS TRIM38 MED15P9 TNFRSF13C ALG14 ZBTB20 FAM124A GPALPP1 CNR2 SNRNP35 MARVELD3 AC004062.2 AC005255.6 BMP15 KRTAP9-9 OR2AJ1 OR2M1P OR4D10 OR52S1P OR52Z1 OR5AS1 OR6Y1
REG1CP RP11-1081L13.5 RP11-432M8.20 RP11-736K12.1 RP11-74D3.2 RPL7AP72 SLC5A5 AC079907.1 OR7E5P OR8X1P PPBPP1 RP1-276J11.3 RP11-453N3.7 RP11-757O6.7 RP11-962G15.2 RP11-98H4.1 RP4-562D20.2 SNX3P1Y YPEL5P3 ZNF114P1 DACT3 AC112220.2 AC135999.2 CRYGEP CTD-2020P22.1
CYP2C61P EEF1A1P37 FAM166AP5 FGFR3P1 FTH1P14 GPN3P1 HAUS1P3 HNRNPDLP1 IGLC4 KRTAP10-9 KRTAP27-1 LARP7P1 LCE3B LCE6A LRRC30 MAGEA13P MAGEB4 MED28P5 MTND6P13 NIP7P1 OR10G7 OR10J8P OR14A16 OR2AI1P OR4A15
OR4A43P OR4A9P OR4C2P OR4E2 OR51A3P OR51G1 OR56A3 OR5BN2P OR6C66P OR6K2 OR6K3 OR6K5P OR6R1P OR6U2P PRAMEF9 PRSS58 RAC1P8 RP1-52J10.9 RP11-102D18.1 RP11-1082I11.2 RP11-109E12.4 RP11-111A24.1 RP11-134C1.1 RP11-163O19.1 RP11-169E6.3
RP11-219H23.2 RP11-279O22.1 RP11-347H15.1 RP11-357E16.1 RP11-366M4.8 RP11-432M8.21 RP11-448N11.1 RP11-476I15.6 RP11-552J9.6 RP11-56P9.4 RP11-598D12.1 RP11-632K21.7 RP11-701P16.3 RP11-713P14.1 RP11-715G15.2 RP4-552O12.1 RP5-1136G13.1 SLC20A1P3 STARP1 TRIM60P16 USP17L12 USP17L19 WARS2P1 RP11-688D15.2 OR13C4
RP11-490D19.11 ABHD17AP9 AGGF1P4 AL050303.12 AP006288.1 BNIP3P6 CH17-184J24.5 CH17-60O17.4 EI24P1 ELL2P4 FAM218BP FTLP16 GSTA12P GZMOP HNRNPDP2 JCHAINP1 IGLVIV-53 IL25 KIR3DL1 KRTAP10-11 KRTAP8-1 MARK2P10 MRPL57P6 MS4A13 MTCO3P41
MTND4LP31 MTND4P18 NANOGP3 OR4A5 OR4A50P OR4C13 OR4K5 OR4R2P OR51N1P OR52E1 OR5AK3P OR5D17P OR5I1 OR5M13P OR9K2 RARRES2P3 RARRES2P7 RP1-21P18.1 RP1-57E3.1 RP11-104C4.2 RP11-167P23.2 RP11-179G8.1 RP11-192B18.1 RP11-21C4.5 RP11-272M24.2
RP11-313I2.6 RP11-321E2.11 RP11-323K10.1 RP11-368M16.8 RP11-390F10.3 RP11-408E1.1 RP11-40H19.1 RP11-497J7.1 RP11-541H12.1 RP11-560L11.1 RP11-569H17.1 RP11-56P9.6 RP11-56P9.8 RP11-707M1.9 RP11-93B21.1 RP11-97F8.1 RP13-147D17.1 RP3-437C15.2 RP4-801G22.2 RP5-926E3.1 RP6-60B16.1 RPEP5 RPS14P7 TRAV8-7 TRIM51CP
